cell surface receptor signaling pathway via JAK-STAT
Canis lupus familiaris, Gene Ontology annotations

A cell surface receptor signaling pathway in which ligand binding causes the receptor to dimerize, bringing the receptor-associated JAKs into close proximity. The JAKs then phosphorylate and activate each other on tyrosine residues.This leads to the activation of associated STAT protein, causing the STATs to dissociate from the receptor, translocate to the nucleus. The pathway ends with regulation of target gene expression by STAT proteins.

Identifier: GO:0007259
Synonyms: JAK-STAT signal transduction; receptor signaling pathway via JAK-STAT
Parent terms: is a cell surface receptor signaling pathway via STAT
Aspect: biological process
Evidence codes: IBA biological aspect of ancestor; IEA electronic annotation

Genes annotated directly: involved in, IEA (26):
ERBB4, CLCF1, IL13, IFNAR1, A0A8I3PIW2, IL23A, IL5, IL13RA1, CSF2, IFNL3, TYK2, IL12B, IL29L, IFNL1, SOCS5, IL2RG, A0A8I3N9P3, LEP, A0A8I3MYC2, IFNAR2, IL4R, IL6, STAT1, IL31RA, IL5RA,
CTR9

Genes annotated directly: involved in, IBA; IEA (7):
JAK1, STAT2, STAT3, JAK2, STAT6, CSF2RB, JAK3

Genes annotated directly: involved in, IBA (4):
A0A8I3NEV4, CTF1, STAT4, STAT5A
